Organism: Homo sapiens
Source: HGNC gene groups

Members (8):
BLOC1S1 BLOC1S2 BORCS5 BORCS6 BORCS7 BORCS8 KXD1 SNAPIN

Gene group: BLOC-1 related complex subunits (BORCS)
References: PMID:25898167.
Identifier: HGNC group 1048
